clathrin binding
Saccharomyces cerevisiae S288C, Gene Ontology annotations

Binding to a clathrin heavy or light chain, the main components of the coat of coated vesicles and coated pits, and which also occurs in synaptic vesicles.

Identifier: GO:0030276
Parent terms: is a protein binding
Child terms with annotated genes: clathrin heavy chain binding (3); clathrin light chain binding (1)
Aspect: molecular function
Evidence codes: EXP inferred from experiment; IBA biological aspect of ancestor; IDA direct assay; IEA electronic annotation; ISS sequence or structural similarity; NAS non-traceable author statement; TAS traceable author statement

Genes annotated directly (13):
- APL1 (Apl1p): enables, IEA
- APL2 (Apl2p): enables, IDA PMID:10564262; IEA
- APL4 (AP-1 complex subunit gamma): enables, IDA PMID:11489214
- ENT1 (epsin): enables, IDA PMID:10449404; IBA
- ENT2 (epsin): enables, IBA; ISS PMID:10449404
- ENT3 (Ent3p): enables, IDA PMID:12967568; IBA
- ENT4 (Ent4p): enables, IBA; ISS PMID:10449404
- ENT5 (Ent5p): enables, IDA (has input CLC1) PMID:12483220; IBA
- SLA2 (Sla2p): enables, IEA
- SWA2 (auxilin-like protein SWA2): enables, IDA PMID:16687570; IBA
- UBX3 (clathrin-mediated endocytosis regulator UBX3): enables, IDA PMID:26362318
- YAP1801 (Yap1801p): enables, IDA PMID:9531549; IEA
- YAP1802 (Yap1802p): enables, TAS PMID:12461563; IEA

Complexes and other annotated entities (2):
- Adaptor complex AP-1R: enables, EXP PMID:10564262
- Adaptor complex AP-1: enables, NAS PMID:10564262

Further genes annotated to more specific terms (2):
CHC1, CLC1
